# protein serine kinase activity

Organism: Sus scrofa
Source: Gene Ontology annotations
Aspect: molecular function
Evidence codes: IEA electronic annotation; ISS sequence or structural similarity

Catalysis of the reactions: ATP + protein serine = ADP + protein serine phosphate.

Genes annotated directly (3):
- ATM (ATM serine/threonine kinase): enables, IEA; ISS
- PIK3CG (phosphatidylinositol-4,5-bisphosphate 3-kinase catalytic subunit gamma): enables, IEA; ISS
- PRKAA1 (protein kinase AMP-activated catalytic subunit alpha 1): enables, IEA; ISS

Genes annotated directly: enables, IEA (56):
AAK1, ARAF, CAMK2D, CDC42BPA, CDK4, CHEK2, CSNK1A1, CSNK1D, CSNK2A1, CSNK2A2, GSK3A, MAP3K9, MAP4K1, MAP4K2, MAP4K5, MAPK10, MAPK12, MAPK15, MAPK8, MAPK9, MARK1, MARK2, MARK3, MARK4, MOS,
PAK4, PAK5, PAK6, PIK3CB, PIM1, PIM2, PIM3, PINK1, PLK1, PLK2, PRKACB, PRKCA, PRKCE, PRKCH, PRKCI, PRKD2, PRKG2, RIOK1, ROCK1, ROCK2, RPS6KA2, RPS6KA5, SGK2, SRPK1, SRPK3,
STK11, STK38, STK38L, TBK1, TTBK1, ULK1

Genes annotated directly: enables, ISS; IEA (8):
AURKA, AURKB, NEK6, OXSR1, PGK1, PRKAA2, PRKACA, WNK1

Identifier: GO:0106310
Synonyms: protein-serine kinase activity
Parent terms: is a protein kinase activity
